Organism: Rattus norvegicus
Source: miEAA, GO Annotations indirect mature

microRNAs (2):
- rno-miR-19b-3p
- rno-miR-290

microRNA set: regulation of gluconeogenesis (GO:0006111)
